Disease: Epidermodysplasia Verruciformis 2
Species: Homo sapiens
Database: Rat Genome Database disease ontology annotations
Identifier: DOID:9006415
Synonyms: EPIDERMODYSPLASIA VERRUCIFORMIS, SUSCEPTIBILITY TO, 2; EV2; TMC8-RELATED CONDITION
Parent terms: is a epidermodysplasia verruciformis
Evidence codes: IAGP association of genotype and phenotype

Genes annotated directly (1):
- TMC8 (transmembrane channel like 8): IAGP from ClinVar; IAGP from ClinVar PMID:12426567; IAGP from ClinVar PMID:25741868; 1 more | susceptibility, IAGP from OMIM
